Toll-like Receptor Cascades
Homo sapiens, Harmonizome dataset Reactome Pathways 2024

Link: https://reactome.org/PathwayBrowser/#/R-HSA-168898
Set type: pathway
Association: protein-pathway associations from curated pathways
Measurement: association by literature curation

Genes (170):
AGER, ALPK1, APOB, APP, ATF1, ATF2, BIRC2, BIRC3, BPI, BTK, BTRC, CASP8, CD14, CD180, CD36, CHUK, CNPY3, CREB1, CTSB, CTSK, CTSL, CTSS, CTSV, CUL1, DNM1,
DNM2, DNM3, DUSP3, DUSP4, DUSP6, DUSP7, ECSIT, EEA1, ELK1, FADD, FBXW11, FGA, FGB, FGG, FOS, GSDMD, GSDME, HMGB1, HSP90B1, IKBIP, IKBKB, IKBKE, IKBKG, IRAK1, IRAK2,
IRAK3, IRAK4, IRF3, IRF5, IRF7, ITGAM, ITGB2, JUN, LBP, LGMN, LRRC14, LY86, LY96, MAP2K1, MAP2K3, MAP2K4, MAP2K6, MAP2K7, MAP3K1, MAP3K7, MAP3K8, MAPK1, MAPK10, MAPK11, MAPK14,
MAPK3, MAPK7, MAPK8, MAPK9, MAPKAPK2, MAPKAPK3, MEF2A, MEF2C, MYD88, N4BP1, NFKB1, NFKB2, NFKBIA, NFKBIB, NKIRAS1, NKIRAS2, NLRC5, NLRX1, NOD1, NOD2, OPTN, PELI1, PELI2, PELI3, PIK3C3,
PIK3R4, PLCG2, PPP2CA, PPP2CB, PPP2R1A, PPP2R1B, PPP2R5D, PTPN11, PTPN4, RBSN, RELA, RIPK1, RIPK2, RIPK3, RPS27A, RPS6KA1, RPS6KA2, RPS6KA3, RPS6KA5, S100A1, S100A12, S100A8, S100A9, S100B, SAA1,
SARM1, SFTPA1, SFTPA2, SFTPD, SIGIRR, SKP1, SLC15A4, SOCS1, TAB1, TAB2, TAB3, TANK, TASL, TBK1, TICAM1, TICAM2, TIFA, TIRAP, TLR1, TLR10, TLR2, TLR3, TLR4, TLR5, TLR6,
TLR7, TLR8, TLR9, TNIP2, TP53, TRAF2, TRAF3, TRAF6, UBA52, UBB, UBC, UBE2D1, UBE2D2, UBE2D3, UBE2N, UBE2V1, UNC93B1, USP14, USP18, VRK3
